# cysteine-type endopeptidase activity

Organism: Danio rerio
Source: Gene Ontology annotations
Aspect: molecular function
Evidence codes: IBA biological aspect of ancestor; IDA direct assay; IEA electronic annotation; IMP mutant phenotype; ISS sequence or structural similarity; NAS non-traceable author statement

Catalysis of the hydrolysis of internal, alpha-peptide bonds in a polypeptide chain by a mechanism in which the sulfhydryl group of a cysteine residue at the active center acts as a nucleophile.

Genes annotated directly (8):
- atg4b (autophagy related 4B, cysteine peptidase): enables, IBA
- atg4da (autophagy related 4D, cysteine peptidase a): enables, IBA
- casp10 (caspase 10, apoptosis-related cysteine peptidase): enables, IEA; IBA
- casp9 (caspase 9, apoptosis-related cysteine peptidase): enables, IEA; IBA
- caspa (caspase a): enables, IDA PMID:12464617; IEA; IBA
- caspb (caspase b): enables, IDA PMID:12464617; IDA (part of defense response to bacterium) PMID:30076291; IEA; IBA
- snx7 (sorting nexin 7): enables, IMP PMID:22213104
- usp16 (ubiquitin specific peptidase 16): enables, ISS; IEA

Genes annotated directly: enables, IBA; IEA (9):
zgc:110239, ctslb, ctsla, si:dkey-239j18.3, ctslb.4, ctss2.2, si:dkey-239j18.2, cts12, ctss1

Genes annotated directly: enables, IEA (30):
casp6b.1, capn5b, espl1, casp22, malt1, capn1a, si:dkey-269i1.4, malt3, usp48, cflara, si:dkeyp-50d11.2, casp17, capn3a, casp7, capn3b, casp3b, ctsl.1, ctso, capn8, capn10, casp20, ctsbb, caspbl, capn15, si:dkey-19b23.12,
si:ch211-202f3.3, capn1b, capn12, capn2l, casp6b.2

Genes annotated directly: enables, ISS (6):
usp12a, usp13, usp20, usp30, usp33, usp37

Complexes and other annotated entities (2):
- NLRP1 inflammasome, variant 1: enables, NAS PMID:12464617
- NLRP1 inflammasome, variant 2: enables, NAS PMID:12464617

Further genes annotated to more specific terms (5):
- senp6a (SUMO specific peptidase 6a)
- senp7b (SUMO specific peptidase 7b)
- adgb (androglobin)
- si:dkey-100n23.3 (si:dkey-100n23.3)
- si:ch211-202f3.4 (si:ch211-202f3.4)

Identifier: GO:0004197
Synonyms: thiol endopeptidase activity
Parent terms: is a endopeptidase activity; is a cysteine-type peptidase activity
Child terms with annotated genes: calcium-dependent cysteine-type endopeptidase activity (15); ubiquitin-like protein-specific endopeptidase activity (3)
